# positive regulation of meiotic cell cycle process involved in oocyte maturation

Organism: Rattus norvegicus
Source: Gene Ontology annotations
Aspect: biological process
Evidence codes: ISO sequence orthology

Any process that activates or increases the frequency, rate or extent of meiotic cell cycle process involved in oocyte maturation.

Genes annotated directly: involved in, ISO (10):
Akap1, Aurka, Cdc20, Cdk1, Cdk2, Cdk7, Cpeb1, Mastl, Prkar2a, Spdya

Identifier: GO:1904146
Synonyms: up regulation of meiotic cell cycle process involved in oocyte maturation; up-regulation of meiotic cell cycle process involved in oocyte maturation; upregulation of meiotic cell cycle process involved in oocyte maturation
Parent terms: is a positive regulation of meiotic cell cycle; is a positive regulation of cell cycle process; is a regulation of meiotic cell cycle process involved in oocyte maturation
Regulates: positively regulates meiotic cell cycle process involved in oocyte maturation
